PMC8656035-40001 2021 613 MOESM2 ESM.docx-10-KIT KIT
Homo sapiens, Enrichr library Rummagene kinases

Study: PMC8656035
Set type: gene sets mined from supplementary tables of open-access papers
Resource: https://rummagene.com/

Genes (51):
PLK4, PITX2, HSPA4L, PTPN13, UGT2B7, SLC25A31, BBS12, UGT2B10, PKD2, FAT4, FRAS1, UGT2B15, CENPC, UGT2B17, AP1AR, EGF, QRFPR, PDLIM5, CRACD, IL15, UGT2B11, RAP1GDS1, AASDH, PARM1, BMP2K,
CXCL2, MAML3, INTU, G3BP2, JADE1, FREM3, ADGRL3, HELQ, FGF5, NOA1, CXCL3, ZGRF1, CCSER1, NUP54, CFI, NDNF, ARSJ, WDFY3, DSPP, CXCL1, COL25A1, UGT2B4, KDR, UGT2B28, SOWAHB,
MMRN1
